Gene list: tissue
Species: Homo sapiens
Database: Harmonizome dataset GeneRIF Biological Term Annotations
Set type: biological term
Association: gene-biological term associations from literature-supported statements describing functions of genes
Measurement: association by literature curation

Genes (2139):
COL2A1, SOX10, FOSL1, CCND2, GFER, UBE2T, IGF1, PODXL, PLG, CD40, HUS1, VIPR2, TRPC3, SLC13A4, UBE3C, DUSP6, IRX2, ADK, CXCL11, RORA, EPHA3, TGFB3, NEUROD1, NLRP3, INSR,
MIR137, TENM2, ABI1, PPARGC1A, MS4A1, CD24, CLK4, LIMK1, PRTN3, GRPR, PADI1, MAP2K4, GUSB, HTRA3, EHMT2, LPL, FDCSP, CASP1, CCN5, MIR194-1, CDKN2D, CCL2, CLDN4, COL10A1, DEAF1,
MIR1258, CAMKMT, SORBS2, MEF2C, ACHE, MC4R, HMGB1, CNP, CD34, ACP6, NAV3, TICAM1, TGFB1, CYP3A4, PPP1R14B, PON2, SATB1, CLEC12A, PNOC, PDE4A, SNAP25, CLK3, KDM1B, POLR2F, GPBAR1,
MYOC, IL6R, AURKB, XRN2, TNIP1, TNS3, GLA, PDGFRB, KCNMA1, SPRY2, PTH, HINT1, AQP3, EWSR1, SQLE, DIO1, SCO1, NFE2L2, OLFM4, PAX8, THBD, MIR25, TIRAP, L1CAM, VTA1,
TNFRSF10A, NRG1, MIR196A1, NEGR1, KLRC2, NECTIN4, ALOX5, CRYAA, LINCMD1, TIMP3, PLGRKT, PTGER2, SCO2, NCOA2, GZMB, BAX, FHIT, CD8A, UGT1A, CX3CR1, BUB1B, ACP5, HLA-DRB5, ACOX3, HPSE,
EGF, PKNOX1, NPC2, GHSR, SST, MBL2, AKT2, ERP29, HSPG2, CXCL1, GALNT6, AIP, HLA-G, LAMA5, NCR1, SSB, ADAM12, SOD2, TBK1, CYP46A1, GAS6, KLK8, TMEM97, HLA-DRB1, WNT10A,
PLAU, GIPR, FGF23, CIDEC, PTGER4, PRKCD, ADGRG1, TRPV5, CCNE1, SLC2A1, HSPA4, ATF4, IL18R1, PTGDS, SNAI1, PRG4, DMBT1, MIR378A, P2RX7, ITGB4, BSG, ETFA, HLA-A, EGLN3, CTF1,
WT1, SLC4A4, STARD13, AHRR, GRK3, MMP9, XCL1, SPON2, IL22, EPHA2, GPR65, CR1L, CTSK, STAG2, TSHR, PRKCE, ICOS, UGT2A1, CASP3, MIR450B, MX1, KRT7, SKIL, GDF15, PXN,
CLU, KLK10, BACE1, HAS2, IL11, CDK6, TGM2, WARS1, NR0B2, TNFSF13B, DDX4, KLRC1, MCM3, DLX5, GLUL, TNFRSF6B, BAMBI, PSMD9, CLDN3, KLHDC3, MT-ND4, BECN1, SPP1, NGFR, PTHLH,
CYP2F1, PRKAR1A, EBAG9, RIN2, TSC2, TMPRSS11D, C3, SGPL1, CDY1, NASP, ITIH5, ZEB2, ACVRL1, PFKP, COL7A1, NR2F2, SDC3, PIP, HBP1, CD44, SPDEF, PKP3, CNR1, MICB, KCNJ8,
SERPINE2, HDAC3, AURKA, RIPK3, PTEN, VDR, ACAD9, SMO, MAP3K5, CNR2, DRD2, INPP5D, SPHKAP, SLC2A4, TG, BDKRB1, NTRK1, SLCO1B3, SERPINA5, IL17C, IRS2, ADGB, S1PR1, BRCA1, TGFA,
F11R, NT5E, LPCAT3, BCHE, VDAC1, CDC34, VTCN1, PIK3CA, RIOX2, MIR149, TWIST1, AXIN2, FOXP1, CDH3, VHL, WRN, HYOU1, ARHGEF6, KCNE2, ICAM1, PLAC1, H4C16, ID1, APOA2, HAMP,
MRE11, COX10, CERS6, NUCB2, SLC16A4, F11, COL8A2, KRT20, LEFTY1, LGALS7, KCNK2, KDM1A, MALT1, ITGAX, DLAT, CEACAM20, PECAM1, ADCY1, WEE1, JAM3, IRF4, MMP13, GPX1, CCR9, PRKAG3,
HBEGF, PYCARD, COL4A1, ACSL3, RPS6KB1, MTHFD1L, PARP3, POU5F1B, PRL, LIPH, NPFFR2, PTPN6, SLC6A4, NFIB, MIR10A, MSMB, DDAH1, TFAM, TPO, PCSK9, CDH5, GPNMB, WNT5A, CTSB, TERT,
MIR374B, TF, SUMO1, SRGN, MYOD1, CTNNBL1, EFNB2, ATP12A, FPR2, IL19, FOXP3, KLF6, NIT2, GLI1, ALDH18A1, RRM2B, SPINT1, PON1, PLAT, CTHRC1, CYP2A6, FOS, LAMP1, ROR2, ACE,
COX4I2, MIR145, NR3C2, CEBPA, LMNA, CCR1, HPGD, SPON1, POU2F1, RDH13, ABCG1, ITGA4, XIAP, TAGLN2, LAMB3, VASP, SHOX, HDAC9, SCD, DCN, NKX2-1, CYLD, PAEP, UCP3, NR1I2,
HCLS1, SP1, TNFRSF13C, WFIKKN2, CST3, LGALS8, PC, ATF2, CATSPER1, S100P, COL5A1, OSMR, HIF1A, AREG, HMGA1, MIR451A, INHBB, NF1, ISG15, SYVN1, MIR1-1, ACACB, CDK5R1, CFLAR, SEMA4D,
MUC5B, IKZF3, CLEC4E, MRC1, CDH2, APLN, ALG2, SEL1L, SELENON, ARHGDIB, TMPRSS13, ERBB2, MIR22, ADIPOQ, TNFRSF1B, SDC4, ABHD6, SRC, MERTK, CAPG, DLC1, MAP3K8, BACH1, TNFSF10, STK11,
PLIN1, BPIFA4P, PIGC, TUBA1B, GCRG224, CLDN1, AHCY, KLF9, DAGLA, TXLNB, HSP90AA1, THY1, CEACAM1, MIR200B, PSMD7, TARDBP, CD82, TPP1, PIGR, AQP4, SGTA, SLC22A1, CCN3, PRKCA, NDRG2,
CDC42, TMBIM6, SLC2A10, ICOSLG, NEURL1, FOXE1, SLC1A3, INHA, LST1, RUVBL1, IGFBP2, NTN1, GRB14, MMP2, ORM1, UBE2Z, FGF8, TNFRSF17, GJB2, UBQLN1, HSD17B7, MTOR, GRM5, SERPINC1, SLC2A11,
LRG1, PEPD, CCN6, SUGT1, BIRC3, SPRY1, HTT, MTHFD2, CGB5, WWTR1, PTX3, PPARA, NCOA3, NPPC, IFRD1, TNC, B3GNT2, IL17RD, TFG, IDO1, INTS12, DSG1, H2AX, NAB1, FEZF2,
DNMT3B, ADORA1, ACVR1, CASP8, MIR93, ADAMTS5, ANGPTL2, AQP9, AGT, THNSL2, CALCA, FCER1A, IL7, PLOD3, XAF1, COL3A1, MIR26A1, MVP, SCARF1, ACAN, DDAH2, FABP4, XRCC1, ELAVL1, CRP,
GATA2, ACP1, PROS1, CDY2A, YTHDC1, BMP5, CDHR2, HABP2, IL10, NOG, CYP19A1, MARCHF6, CHST1, ABCC3, ARSB, FERMT2, IL6, CXCL5, GATA3, CASP7, COX15, PIWIL2, UCP2, UXT, CXCL3,
IL6ST, CD68, XYLT1, DISC1, SMAD4, KLK14, FOXA1, GPD1, MEDAG, SLC9B2, AFP, IL13, FLVCR1, SERPINB2, CYP3A5, ERFE, MIR26B, FZD5, HSD3B1, POLL, KLF15, UCP1, SULT2B1, CXCR3, CTNNB1,
SOSTDC1, NOD2, ZG16B, CCL3, FGFR3, DEFA3, LTF, CXCL13, PDIA2, RSPO1, UBQLN2, ADRA2B, AHR, ABCB1, HSPA1A, LRP5, PRDX6, GABRA1, WDR1, EDNRA, CRNN, WNT7A, PPP1R9B, LASP1, CCND1,
PAPPA, EPHB4, GLIS2, GP9, ZNF461, C1QBP, FGF1, PDE4D, MGLL, RSU1, FGF2, ITGAM, MUC3B, PBX1, KRT8, CHMP1A, SIRT2, AGER, MELK, HIC1, ALDH1A1, MIR29A, DKK1, NRXN3, CTXN3,
PCYT1A, WIF1, AQP7, SIGLEC11, CAPN3, SAT1, MGAT5, PYGM, EPX, RAP2B, CXCR2, ODC1, E2F1, BMAL2, CYP1B1, TNF, TUBB3, FASN, CYP2C9, DEFB103B, MIR503, GDF11, LTB4R2, SLC25A15, AQP2,
NR5A2, BAD, CXCL8, TP53, MT-TV, IL20, PPP1R15A, NR3C1, FTO, CCR3, GPX4, NDN, GEMIN2, MMP14, PTGS2, RETN, AHSG, ITIH2, CSPG4, SRSF6, CLN5, IKZF1, BRD3, SLC16A2, BMP6,
CXCL10, ROBO4, CXCL12, PRLHR, DNMT3A, SYK, RO60, INHBE, MIR885, FSTL1, ANGPTL4, IL15, MGST1, AP1M2, ACTN3, CRH, ARG1, MIR146A, AHNAK, SSTR2, CDKN1B, KRT17, COL17A1, GSTCD, HNRNPA2B1,
ADRB2, SOX17, SNCA, SAA1, TFPI2, TRPV1, GSTT1, TRIB3, BLOC1S2, APEX1, PAX2, TYMS, CYP11B2, ST2, ZNF382, KDR, IL34, DIRAS3, SNAP23, MMP1, OGG1, GRP, CD4, PKP1, TNFSF8,
CNTN1, C1QA, TERF1, SLC9A1, LMO4, HDAC1, BCL2, SIRT1, PDX1, MIR126, MST1R, CCR2, PNPLA2, PER1, SMAD3, LOXL2, AGR2, BRCA2, LIPE, LDHA, IL1A, NDRG4, CD46, FRZB, CYP2J2,
CDKN1A, NOSIP, MLXIPL, MIR193A, CDX4, THSD4, AGPAT3, PTGR2, SEMA3A, WWC1, PITX2, LATS1, B4GALT1, TFR2, PRKAA1, TFF3, PAGR1, AIRE, SERPINF2, POSTN, CTSA, FGFR1, IL15RA, SPRY3, SOX9,
SLC29A2, RXRB, ATP6V0A1, ST6GALNAC3, FLT3LG, CAND2, MAD2L1, TMPRSS4, VCAN, DLG2, C1QTNF12, TFPI, CIDEA, CNN3, PEBP1, RNPEPL1, DTNBP1, PTP4A2, SRD5A1, ENPP1, SOX2, SDC1, NR4A1, TRIM29, PNPLA3,
VEGFA, EZH2, TAGLN, B3GALT6, CYP2C8, WDR83, PIWIL1, TGM6, LGALS1, ITGB2, TPSAB1, FABP1, IL24, MPG, ENTPD1, ADM, KITLG, CEL, VARS2, SLCO1A2, LACRT, MEF2A, EPCAM, FLNA, FBXO47,
RARB, CDKN2B, ATM, PIWIL4, AR, SPN, CGB3, MANF, SCGB1A1, MC2R, PPP1R3B, TNFRSF10B, ZNRF3, WFIKKN1, MIR143, CXCR1, IDH1, PER3, CDK4, NPY5R, PARK7, TIA1, DUOX1, PML, TBPL1,
TNFRSF1A, DICER1, SSTR5, NR5A1, LAMB1, VWF, MCF2, PFN1, MIR150, ADIPOR1, SCNN1G, DEFB104A, CALM1, CD40LG, MIR194-2, ESR2, ADAMTS4, SUSD4, ADAM33, SEMA3C, CLOCK, STXBP3, CCN1, PNRC1, ATXN1,
IL18, APC, SERPINA12, LONP1, CPT1B, PAX3, AGTRAP, VIM, TAS1R2, CD55, PROM1, KLK1, GAPDH, AKAP13, TNFRSF8, KRT19, DSG2, SLC28A1, ANGPT1, HSD17B10, VAMP1, GAD2, DGAT1, FMO1, JAG1,
FASLG, TAC1, BRAF, TGIF1, DEFB4A, RYR2, HDAC4, SOCS4, SNAI2, AKIP1, FGF16, TLR9, CHRNA5, RLN2, RNU6-1, CCL5, HOTAIR, SDC2, MAP3K1, NOX4, SLC5A5, C2CD2L, BCL6, HCAR2, CAV1,
ICAM2, SLC7A1, DUSP1, F2, S100A12, B4GALNT4, CFH, VCP, IL1R2, TNMD, HEXB, MAGEA3, NHERF2, MIR196A2, SULT1A1, COL16A1, COL22A1, GPX2, FLOT1, ABCC2, ACOT11, SCN1A, CHMP2B, CYP4B1, ANXA6,
MAPT, IGF1R, APOA1, FCGR2A, TRIM37, PRSS1, HLA-E, KL, KLRK1, NOXO1, CKS2, TNFRSF12A, FN1, HUWE1, APOE, AXIN1, PRLH, PROC, SERPINA3, ADM2, CX3CL1, MUC13, PVR, NME1, EPHX2,
GRIN1, PCA3, GSK3B, RNF138, CLCA2, CAMTA1, CAPN2, FAAH, IRF2BP2, BPIFA1, BIRC7, ACSBG2, SOX4, TLN1, MET, GGT1, MTSS1, TP73, ACKR1, AGPAT5, SLC67A1, SLC28A3, NNMT, LAMP2, LGALS13,
ALDH2, B3GAT1, SCNN1B, FGF18, ITGA3, PTGS1, SOCS1, CSF3R, NRP1, F8, CSTB, GLIPR1, USP2, MGMT, IL16, TUSC2, FGG, FTMT, IMPDH2, HARS1, ALAS1, TIMP2, NKD2, SFRP1, MIR335,
THBS2, KEAP1, FEZF1, CD209, XRCC6, GTF2I, VCAM1, GSN, SLIT3, ACACA, CYP2C19, DPP9, PGF, PTPN1, S100A6, PLA2G2A, HTR2A, ERG, G0S2, NDUFA13, IL4, SLC2A9, TNFRSF4, THBS1, HSD11B1,
MIRLET7B, CYP2E1, ERAP2, ALPP, PRSS8, MIF, PCDH10, GPR19, F9, GREB1, CDH16, YY1, SLC19A1, DIABLO, STX1A, TBX3, E2F3, IPO13, CD80, MIR24-1, SMC3, SGK1, APOC1, KISS1, CYP24A1,
CXCR5, WNT3A, TBC1D4, GJA1, MCAM, BRD2, SIM2, STAT3, TGFBI, BMPR1A, OR51E1, POLG, IL12B, SRA1, ATF3, AMELX, ADCY3, KIT, PCSK6, NPHS1, SCN5A, NMB, MIR200A, CHUK, HSD11B2,
DRD1, CFTR, CXCL2, EGFL6, CAVIN2, OLR1, MMP10, CAMP, IL22RA1, CYGB, LEPR, RS1, NUP214, FOXO3, PYGO2, POU2F2, NGF, IL2RA, ASNS, BMP7, NR1D1, ZNF460, IGH, ADAMTS13, DAPK1,
CAPN1, ZC3HAV1L, CP, SAFB, IL5RA, ST13, GBP1, NOTCH3, DPYD, ERBB3, TRAP1, MIR96, PPM1D, CRHR2, ADAMTSL4, MIR182, FOXO1, HMOX1, RAC1, PTN, SHC1, MKI67, ALCAM, LPAR6, FUCA1,
RBL2, C4A, CTLA4, IFNG, BDKRB2, FLT1, TRA2B, INHBA, MUC3A, CD5, ADGRE5, IL13RA2, CFHR1, CDKN3, CAVIN1, RHOA, SEMA5A, GSK3A, PADI2, CCL3L1, BCL10, LRRK2, DEPP1, NOS3, NODAL,
S100A14, PDE3B, ADAM17, KCNN4, PROM2, TNXB, COL11A2, FADS1, CRHR1, GAS5, SLC28A2, NDUFAF4, LRP1, ERRFI1, APAF1, ITGB1, AMH, EZR, ERVW-1, ACTA2, HRAS, KIF14, MMP3, NOS1AP, GSTA4,
TNFRSF11A, VEGFC, STAT1, CPB2, KLK6, GZMK, DUSP29, C2orf68, HPN, SNRNP70, KLK13, KIF2C, TRIO, SLC44A2, JMY, CEBPD, NFIC, ABCC11, SCGB1D2, BOLL, ABCC10, TTC21B, OLIG2, ENPEP, TARP,
F2RL3, MIR21, STC1, PI3, INPPL1, ESRRG, CD63, SCN10A, ETFB, PKP2, MSI1, PTGDR2, AMACR, TNFSF11, ANGPT2, CYB5R3, SCARF2, TBX2, TXLNG, MUC4, MAPK3, FDPS, TTR, TNFRSF11B, RAD51,
PROCR, BSCL2, WDTC1, CORIN, CTSG, HLA-DRB4, TNFRSF13B, THRB, ST6GAL1, MITF, ANPEP, FST, SH3BP2, IL1RN, RECK, ADAM28, FOLH1, S100A1, IL2, AOC3, CRY1, ADAM15, LAMA3, PCNA, FGF21,
MIR183, NR1H4, NRAS, UGT2B7, IGFBP3, MUC5AC, RGS4, SLIT2, FPR3, NPR2, IL33, CCL7, NPPA, IGFBP5, ST14, MTA1, SERPINB4, IL3, HGF, RET, ERCC2, LIPG, IKBKB, HSD17B1, TIMP1,
CLEC7A, MCL1, LOXL1, DUOX2, CLN3, UGT2A2, EIF4E, CHI3L1, CCNA2, EGFR, POLD2, CYP11B1, PIK3R1, RNASE3, BCL2L1, CEBPB, SCG2, GIP, TIAM1, ACVR1C, HLA-C, TLR4, NOD1, HEXA, CCN4,
CFB, LRRFIP1, COL18A1, PROK1, LOXL3, PTK2, GPS2, SKP2, DDR2, MIR584, CXCL17, PTGIR, LPIN1, KCNH2, FHL2, MTHFR, HRG, TJP1, CCL20, ID4, EPOR, SPINK1, CDH23, CMBL, MIR146B,
EGLN2, CTSL, RPS6KA1, CD70, CXCL9, BCL11B, PTP4A1, MSTN, LCP1, JAK2, NPR3, CD22, DIAPH1, F2R, ACE2, HSPA5, IL17A, CYP2B6, GREM1, ASIP, FCN3, HNRNPD, HNF1A, GPC3, OPRM1,
FCER2, TLR6, AGPAT2, S100A9, CDCP1, DLK1, PMM1, HSPD1, FPR1, MAPK1, GNE, IRS1, DPP8, ADIG, PDHX, CD74, RB1, MIR29B1, SSX2, TH, STEAP1, ALPL, AKR1C2, RAC2, CD47,
SEC14L2, PRKAB1, NPR1, CD276, IGF2, CCN2, NAIP, ROCK1, GADD45A, SLC45A3, MT1F, GHRL, MIR133B, F10, CES1, LOX, ATR, PIK3CG, CADM1, MMP12, DCX, EGLN1, CERS2, NTRK2, CD248,
MYH2, TIMP4, SELPLG, VIPR1, BMP4, BIRC5, HFE, GSTP1, FABP3, AMPD1, LTO1, SLC16A1, BTF3, GPR55, ACTN4, CYP27A1, CDH1, SPINK5, KDM4C, C1orf116, MICA, MTDH, HNF4A, CD109, NAT1,
FHL5, SLC17A7, MALRD1, ALOX15, VGLL3, CREBBP, GKN1, LYRM1, ELANE, PRF1, NEK2, CLDND1, STAT5A, XBP1, DEK, NCSTN, ITGA8, HP, LMO2, RELA, LCK, PRELP, DGAT2, PICALM, CGA,
TBL1XR1, CRHBP, TNFSF13, CLK1, HCAR3, IQGAP1, PTCH1, MEFV, CIB1, ADRB3, FFAR3, IGFBP6, CLCN3, PKLR, TMPRSS11E, FNDC5, SLC20A1, TRPA1, HSD17B8, GLB1, SRF, SREBF1, TACR1, DNMT1, PPARD,
CCL24, CGRRF1, MUC2, ADCY6, EPHA1, PGK1, A2M, PDCD1, TGFBR1, ENG, SLC41A1, FOSB, BAK1, CCL17, SLC29A1, IL23A, STX2, CENPH, CYP27B1, CAMK4, TMPRSS2, TLR5, CASR, TBX15, SLCO5A1,
LAMA1, TGFB1I1, HOPX, CYBA, CXCR6, MSH6, AKT1, NR1H3, IL1B, MSX1, PTP4A3, FAP, RHBDD2, ELN, ERCC1, MIR210, CRTAP, PIAS1, MMP7, SFTPA1, PARP1, SNAPIN, TP53BP2, CXCR4, DNAJA3,
PSCA, GH1, APOH, CDH11, SCGB2A2, ACTN1, SPARC, HSFY1, SFRP2, GPR15, YAP1, AQP1, MIR98, HAVCR1, ALOX12, SELL, CYP26B1, INS, PRKCZ, SERPINE1, SEPTIN7, DKK3, KLKB1, CLDN6, LMNB1,
ARHGAP1, GPT, FOLR1, TBXT, CHRM4, CSF2, KRT5, SRD5A2, NQO1, EN2, RUNX2, CD28, MMP21, PKM, SULT1E1, CLDN11, ZEB1, NTSR1, LAMC2, P2RY1, GCNT1, CLDN10, RARA, CDKN2A, ADIPOR2,
NOVA2, CD180, MMP8, PIM1, CALB1, PDXP, ABCC8, GDAP1, ST6GALNAC1, GRB2, SLC30A4, AXL, SYNE1, LCN2, GRN, MIR195, SERPINI1, CTSD, PTPN22, ZFAS1, MYBPC3, TRB, ZFP36, F7, PRKD1,
SPHK1, MDK, SLC35C1, GRIN2B, B2M, SELENBP1, COL9A2, GP6, ITGA1, PDCD4, MECP2, ITGA7, SLC16A7, ITGB3, HCK, SERPINA1, QRFPR, SCN3A, PLAUR, MACC1, CD1D, NOTCH1, SPTAN1, EREG, GPRC5A,
NCOR1, CREB1, IRF5, DIO2, DEFB104B, EIF4EBP1, PRDX1, DNAJA1, F2RL2, ERO1B, MBOAT4, KMT5A, PTTG1, CCR5, HNRNPK, NF2, SOCS3, CA9, TXN, PTGES, ATXN7, HSPB8, ANXA1, MIR27B, AKT3,
THRA, GRHL2, ERBB4, MSH2, PDP1, RFX7, RNU6-6P, UCN, ASS1, MIR221, ACKR3, SMARCB1, NDRG3, CLCA4, AKR1C1, STAB2, LTBP1, TRPV6, PCK1, NR4A3, CIP2A, GAL, FBLN5, FLOT2, EGR1,
MT1E, KEL, DIO3, PSAT1, TCF4, CMA1, HSPA7, FGF7, ABCC1, ITIH1, TNFAIP3, TMSB4X, REN, MUC1, MDM2, OCLN, RUNX3, CRISP3, MIR196B, BGN, ANXA2, TFEB, PINK1, RASSF2, ABI3BP,
HLA-DQB1, HAS3, HSP90B1, PGR, TNFAIP8, MELTF, NOS2, PHOX2B, COL1A1, ALDH3A1, SLC25A2, NR4A2, MYCN, DROSHA, SOX11, RTN4, NAT2, S100A2, MDM4, ENO2, ABCC6, ERG28, SERPINF1, ANKRD1, FMR1,
UMPS, PDGFRA, SEMA3D, DRD4, NFATC2, CHRM3, SHH, FSTL3, CREM, DMP1, CSF3, IKZF2, F3, TNFSF15, ENPP2, CXADR, PTGDR, TEK, PRKCB, CCL26, PALB2, TSPO, G6PC2, PER2, NEWENTRY,
UCN3, CDK3, SLCO2B1, LEPQTL1, IFITM3, MPO, TGFB2, EPAS1, CEACAM6, RARRES2, PIP5K1C, VASH1, RASSF1, FFAR4, CHGA, POU5F1, PIK3C3, CALR, METRNL, TBC1D7, ARHGDIA, LEP, LIF, MIR184, KLRD1,
SOD1, SLC38A3, POLE, KLK5, ADAM8, SLCO3A1, ATP5F1B, PDK4, TPD52, CCL11, VEGFD, MIR222, CTNNA3, KPNA2, MIR19A, HOXA9, KLRB1, MIR106A, SSTR4, SERPINA10, EVA1C, FGF12, MAOA, FAS, PRKG1,
SIGLEC1, TNFRSF18, CXCL6, GLP1R, FABP2, TGM1, KLK3, F2RL1, ESM1, MUM1, TLR2, HMGN2P46, GNAS, SCNN1A, CRYAB, IGFBP1, CCL3L3, NOS1, UGT2A3, ESRRA, CYP2A13, EPHB2, LGALS12, BAIAP2L1, NFKB1,
DSTN, HSPA6, ITGAE, ADORA3, FADS2, DPP4, SULF1, OSM, TFAP2A, MFGE8, CEACAM19, S100A11, PBOV1, MME, PDGFB, SSTR3, LTB4R, LY96, RELT, ST3GAL3, MRC2, CHRNB1, MIR155, MIR203A, CTSS,
CAVIN3, TOP2A, MYC, COL6A3, CYP17A1, COMT, NDUFB8, CHEK1, CCND3, DBN1, ITLN1, HOXB9, TGM3, HMGA2, CCNG1, KRAS, REG1A, BANP, CD1A, APP, STMN1, TGFBR3, CALCB, ANKS1B, CCT3,
RBM5, STEAP4, PLAG1, ITGA6, CDX2, TCF7L2, COL11A1, GSTM1, UBD, SSTR1, BRD4, ITGB6, SLC2A12, XRCC5, CCAR2, HSPB1, MIP, MOB1A, RPLP2, MIR122, DGKH, IDH2, CLK2, DEFA1, ADAMTS1,
SLC23A2, AZGP1, KLF2, SV2A, HDAC6, TGFBR2, SLC1A2, MST1, CCR6, ITGA2, TNFSF12, F13A1, CD14, SCN11A, HPRT1, BCL2L11, CCL25, CDK2, COL15A1, SSX1, MIR139, GJC1, ROR1, FECH, UNC5B,
CDK5, HDAC2, SERPINB5, GP5, RCHY1, PDPN, MSX2, HOXB2, CNN1, NTSR2, TRPM8, SELP, FBLN1, MMP26, S100B, HSD11B1L, MIR214, PLIN3, XYLT2, IL27, NES, SARM1, SLC9A3, HRH4, RBBP8,
TP63, ITGA5, EDN1, CCL21, JUN, MAPK8, PDGFC, NPY1R, IL12A, PPARG, NPPB, MLH1, CXCL14, WLS, MKS1, RBP4, SELENOS, ITGAD, HTR4, EPO, CD9, KNG1, PRKN, AKR1B1, CETN1,
FBN1, TAS1R3, BDNF, TKTL1, SLPI, NANOG, H6PD, PAK1, MT2A, ESR1, IGFBP4, FLT4, DHRS2, UGT2B28, LHCGR, ABCG2, FABP7, AGTR1, ECH1, DPEP3, NDRG1, KLF4, NKX2-5, DDC, TNS1,
BCL2L15, MIR181C, SLCO1B1, FTH1, LYVE1, SELE, STS, COL4A6, BMP2, LGALS3, RTN4RL2, ESRP1, HSDL1, TFRC, MAL2, NAXD, LGALS4, SACS, BMI1, KLK4, PROZ, CCKBR, ZNF444, DLGAP2, SLAMF1,
TMEM67, HOXA10, NRDC, CLDN2, CD163, ALK, F8A1, S100A10, HTRA1, MAFB, FSCN1, FCGR1A, NCOR2, GMDS, BAG3, CD36, S100A8, NOSTRIN, TMEM192, MTAP, NAMPT, EFNA5, CFL1, C8orf17, MC1R,
CDKN2B-AS1, CUX1, MUC6, DDR1, ILK, TYMP, PCDH8, STAB1, CD274, INHBC, GBA1, IL4R, TET2, MIR1290, C1QTNF3, GBE1, PRNP, S100A4, PLAAT3, PADI4, MAPK14, PRLR, AIF1, GHR, CBR1,
KLK15, SLAMF7, LDLR, APOB, PRKDC, MIR18B, AKR1C3, FGFRL1, RELN, TNFSF4, CYP2W1, ITGAV, NRP2, TBX21
